Organism: Sus scrofa
Source: Gene Ontology annotations
Aspect: biological process
Evidence codes: IBA biological aspect of ancestor; IEA electronic annotation

Genes annotated directly (1):
- USH1G (USH1 protein network component sans): involved in, IEA; IBA

Genes annotated directly: involved in, IEA (7):
- CLRN1 (clarin 1)
- MYO7A (myosin VIIA)
- ADGRV1 (adhesion G protein-coupled receptor V1)
- GRM6 (glutamate metabotropic receptor 6)
- WHRN (whirlin)
- PCDH15 (protocadherin related 15)
- PDE6D (phosphodiesterase 6D)

Further genes annotated to more specific terms (67):
ABCA4 ATF6 BBS2 CABP4 CABP5 CACNA1F CACNA2D4 CCDC66 CEP250 CNGA3 CNGB3 COL11A1 COL1A1 CRYAA CRYBA1 CRYBA2 CRYBA4 CRYBB1 CRYBB2 CRYBB3 CRYBG3 CRYGC CRYGD CRYGN CRYGS
DRAM2 GNAT1 GNAT3 GPR179 GRK1 GUCA1A GUCA1B IMPG1 IMPG2 KCNK9 LOC100154892 LOC100156107 LOC100522220 LOC106508274 NXNL2 NYX OPN1LW OPN1SW OPN4 OPN5 PDE6A PDE6B PDE6C PDE6G PDE6H
PRPH2 RD3 RDH11 RDH12 RGR RGS9BP RHO ROM1 RPE65 RRH RS1 SLC24A1 SLC4A10 TH TRPM1 TULP1 WFS1

GO term: sensory perception of light stimulus
The series of events required for an organism to receive a sensory light stimulus, convert it to a molecular signal, and recognize and characterize the signal. This is a neurological process.
Identifier: GO:0050953
Parent terms: is a sensory perception
Child terms with annotated genes: visual perception (71); detection of light stimulus involved in sensory perception (10)
